endoplasmic reticulum-plasma membrane contact site
Drosophila melanogaster, FlyBase phenotype annotations (phenotypic class, or the anatomical structure affected)

Genes whose perturbation gives this phenotype (3):
- Esyt2 (Extended synaptotagmin-like protein 2): Esyt2<KO> PMID:32716137
- norpA (no receptor potential A): norpA<P24> PMID:32716137
- rdgB (retinal degeneration B): rdgB<9> PMID:32716137
